YAP1 (Yes1 associated transcriptional regulator) (part 4 of 6)
Homo sapiens, GTRD 20.06

Method: at least one ChIP-seq meta-cluster of the factor in the promoter, -1000 to +100 bp from the transcription start site

Bound genes, continued:
VPS26B, SH3RF3, NUBPL, HIF1A-AS3, PCIF1, GTF2H3, TMEM132A, SUPT4H1, ENSG00000260874, DUSP5, NAALAD2, ATOSA, EXOC4, MAP3K3, CD36, FAM218A, UTP14A, ENSG00000279602, SYAP1, PCK1, GOLGA8B, RBPMS, AMOTL2, CCN1, DIAPH1-AS1,
EBNA1BP2, ENSG00000255663, ENSG00000279430, ANKRD33BP1, ARID1B, MAP3K21, AC064836.3, AC091965.1, ENSG00000258691, PSMB8, ENSG00000206145, LIPE, NCK2, AC233280.1, IRX2, OTUD4, CDK8, CHD5, TMEM198, FAM13A, ST20, SAE1, GNPDA1, PPCS, CKAP2L,
LINC01010, LINC00533, UBE3C, PLAC9, PTTG1, ENSG00000262222, CLIP2, EDEM1, TRCR1, NOP56, MPLKIP, AC011466.1, ENSG00000276771, MT2A, ENSG00000156273, ENSG00000196951, MTG1, DHX40, ZC3H8, RPS4XP5, ANKRD13C, AC010761.3, MCTP2, AC007953.1, TMEM109-DT,
LRRC47, CDC42EP1, SACK1F, SELENOW, PURA, HNF4G, GUSBP2, IL1RAP, AC073508.3, IGFL2-AS1, FGD5-AS1, PLA2G7, USP54, SNHG10, MRPL11, ERBIN, AC009229.1, LARP1B, MVD, BLVRB, SLX4, TDRD5, COG5, TTC39C-AS1, ZBBX,
GARS1, NMNAT2, RIMKLB, VAX2, HOXA10, ENSG00000262681, VIPAS39, PPEF1, RN7SKP134, IQGAP1, ACOT7, ENSG00000241723, SMNDC1, RPL36A, DNAI1, PRPF40A, CFAP221, CAMKK2, TBX18-AS1, AC024267.6, TLN2, B9D1, ENSG00000276576, SNORD49A, ARPC5L,
NOP58, IL10RB, LRP3, TOR3A, ATAD2, PRKAA1, RB1CC1, C1orf74, PLEC, SNORA38, GIHCG, LEMD1-AS1, SENP7, AL121985.1, RTKN2, ATXN3, SP2, P2RX4, ENSG00000274874, MUC20, ARRB2, RNU7-50P, CCNJ, PEX3, PRRX1,
RDUR, SLC20A1, PPHLN1, CDKN1A, CDK6, ADA, WAC, NME5, CCDC61, TXNDC8, AC063919.1, SYPL1P2, ITGA9, MIR1245B, DOCK7-DT, LINC03002, hsa-mir-423, APOM, FOXI3, KLHL18, ACADM, PLAGL1, NAGLU, IRF2BPL, LINC00933,
ACOX3, SPINK13, NDUFA8, NSRP1, SAMD13, AC112907.3, P2RY6, TTC39A, SNX12, ARAP1, UFD1-AS1, RRS1-DT, SIRT4, ENSG00000228791, LRP1, ACBD5, MLH1, ENSG00000269145, NDUFB3, ENSG00000255471, HDAC4-AS1, ENSG00000261067, PDHB, MGST1, RHBDD1,
SUCO, HSPB1, ENSG00000248867, TBP, ENSG00000162840, AC022007.1, TRMT2A, MEF2D, UBAC2-AS1, MIR3143, GLB1L, CABLES1, FBXO9, SYT12, BBOF1, MIR4650-1, TOP3A, KBTBD2, SEC22A, KPNB1, PSME2P4, REEP6, DES, TIMM44, EEF1D,
ARHGAP35, IFI27L1, FASTKD5, ENSG00000273701, TSGA10, TUBA1A, KAT8, MIR4660, ANAPC15, RPS6KC1, RPL3P9, SS18, CDS2, PTK7, MYBPC1, TNK2, ESYT2, SGTB, H2BC8, AL592295.4, UBFD1, ENSG00000270620, ATP5PB, ROPN1L, ENSG00000278324,
AC008659.1, ENSG00000225813, ARL4C, SDE2, CELF6, CNNM3, F11R, LCA5L, ATP6V1C1, IRF3, AC093904.1, TTC14-DT, TMEM260, GRIN2A, AL158152.2, ENSG00000226767, MAPKAPK3, LINC00501, SRA1, UBQLN1, CCSER1, UBTD1, LOC102723324, IRS1, MED15,
LYPLA1, PEX10, CTDP1-DT, RNU6-531P, POFUT1, ENSG00000283403, TBCCD1, EIF3L, AC009486.1, NUAK1, GRB10, RN7SL622P, RASD1, ENSG00000200741, SNORD60, HDAC10, DENND2C, PYGL, YTHDF3, TBC1D28, TNFRSF10B, TNKS2-DT, CD44-DT, UBE4A, MYEF2,
PLEKHA8P1, ADCK2, YTHDC2, GPAM, MAST2, DKK2, ENSG00000272250, AL671710.1, OXCT1, BORCS8, CAPN10-DT, WIPI1, ADAMTSL3, TK1, WBP4, SANBR, ACTBL2, ENSG00000255400, FHIT, NDUFS4, LOC124902769, NKIRAS1, ENSG00000233565, MPZL2, AL121759.2,
ENSG00000267332, ENSG00000241043, CD55, BAG6, MYL12-AS1, CLDN16, ENSG00000206417, MAPK11, PPFIBP2, SFSWAP, NUTM2A-AS1, CHKB-DT, CLCN7, ENSG00000229291, PLAAT1, MICOS13, TMEM222, ENSG00000224647, AC025754.1, ENSG00000280161, ING4, ARL16, PICART1, FLOT1, STX18,
SLC4A8-AS1, ENSG00000177261, ENSG00000276569, POMP, SERINC2, COP1, ENSG00000253552, EIF4G3, TIMM13, RPP25L, KNOP1, AC211476.2, FAM24B, ENSG00000260526, AC021242.3, ENSG00000280104, ZBTB11-AS1, PRXL2B, TMEM11, AC008147.1, TECPR1, TNFSF18, IFNAR1, HSPA5, ENSG00000280893,
RBM22, GTF2A1, ZRANB2, RSPRY1, PIGT, VPS8, CUL7, FAM76B, FCHSD1, ALG2, PLD6, LOC124902280, ENSG00000259953, RNF25, ENSG00000259319, GFPT1, LINC02003, ZRANB1, SKIC3, RRP8, MGA, ENSG00000203706, CAMK4, ZNF106, DCUN1D3,
LIMCH1, NABP1, POLR2I, ENSG00000203387, LINC02774, DKFZP434A062, INSYN2B, MAP3K20, ENSG00000258748, FOXR1, DEPDC5, FAHD1, CLDN7, TMEM52, MBNL1, ABCD2, ENSG00000248121, CFAP73, NRIP3-DT, BMS1P4, ARFGAP2, ENSG00000256176, FKBP1A, ENSG00000249141, FHAD1-AS1,
FAM91A1, GFER, PABPC4, RPL21, RPS13, SCML1, LOC105371956, AC093620.1, IGFN1, ENSG00000242759, ANAPC2, TMEM167A, NRL, SERPINB8, KRT4, STEAP2-AS1, HOXD8, BAZ2B, DCAF15, LOC124900298, AL034374.1, S100A9, APRT, CDON, AL606534.1,
CUTC, FOSL2, ENSG00000225078, MMRN2, AC104036.1, ENSG00000274272, ENSG00000225774, ENSG00000230438, KATNAL1, DUSP7, MED21, ENSG00000236519, RORA-AS1, G6PC3, WDR48, VTI1A, AC079305.3, ARHGAP33, CDCA2, HSPA4, ENSG00000267519, SLC37A3, ENSG00000225448, SLC41A2, ABCF1,
WWC3, DPY19L2P2, LINC01531, TEN1-CDK3, MTND1P15, RTKN, CRYBB2P1, CXCL1, XPOT, TENM4, EPRS1, PHLDA2, ERAP1, ZNF292, ENSG00000163602, MATCAP1, LINC01503, SAP30L, RSAD1, TRMT10C, TLCD5, LENG9, ENSG00000280671, SNRNP200, MRPS15,
ZNF605, ENSG00000260641, ENSG00000272172, PCMTD2, TBC1D4, NPHP4, AC008115.2, DLK2, AC092953.2, ATP6V0D2, NR2C1, MBTD1, AC009464.1, CDCP1, NR5A1, CCZ1P1, SH3TC1, TOMM40, GALNT6, GET4, INTS4, ZNF83, RTBDN, AL160408.4, HACD1,
CLOCK, PEX39, ART3, GTF2IRD1, RNU6-360P, RNF220, ENSG00000279011, GFOD2, HEATR6, ENSG00000255968, MTFR1L, DCAF13P1, ZCCHC4, SSR4, CHFR, ENSG00000253603, LZTFL1, AMD1, PXDN, GOLGB1, IL31RA, AC005072.1, LOC105378305, RNA5SP22, SNORA73A,
AC034102.3, MDM4, MYCBP, ENSG00000232805, GCFC2, RN7SL832P, CTBS, UEVLD, CEP192, PA2G4, DR1, FAM107A, REPS1, CD109, TMSB10, NPAS1, ASCL2, ENSG00000279886, COL6A1, TRPC4AP, AC079610.1, NPC1, SLC4A2, OSGEP, SDF2L1,
PSMC4, FAF2, MMP16, AC092295.1, TTPAL, AGBL5, WDR31, AC073050.1, ST6GALNAC4, ENSG00000258915, VCPIP1, TFAP2A, ENSG00000254453, AC008764.6, FAABTP, PSMB4, CCDC121, LIG4, UGP2, AL450426.1, POPDC2, PCNX4, DAD1, NDUFV2-AS1, NKX3-2,
HYCC2, INPP5A, C1orf226, PRSS12, EPCIP-AS1, ENSG00000280232, ZNF281, DHFR, FAM161A, TZMP1, SMARCD2, TMEM121, NDUFA7, ENSG00000259843, RTEL1, ARPC4, DSP, DDX11L5, AL627171.1, SPTBN5, ENO3, COQ8B, LOC124904048, PITX1-AS1, TBCA,
MFSD6, AC012508.2, AP004609.3, DGUOK, CDYL, ZNF233, EIF4EBP3, AC002480.1, GMFB, ANXA8L1, PKD1L2, RNA5SP304, LRCH3, GFAP, MMADHC, ZNF184, APBA3, ENSG00000250973, LPGAT1-AS1, NCR3LG1, SLC8B1, RNF44, LINC00570, NRXN3, SNORA26,
AP5Z1, PROSER3, LTF, SLIT3, ENSG00000219682, TRPC6P10, C11orf91, MCU, THAP1, ENSG00000260990, ANKRD62, ZNF691, TMEM183A, PCF11, CBFB, C1orf159, FBXO2, CRYBG1, HEBP2, WDR11, EIF5, LOC124904039, AL683887.1, POLD1, ZNF491,
RARS2, RAB3IP, CLK2, AL451137.2, DDX46, TMT1B, RNU6-1230P, LGALSL, MIR5696, FNTB, ATP6V0D1-DT, OXNAD1, FNBP1, NOL11, ENSG00000226745, SMG5, ENSG00000226659, FRMD4B, SLC71A1, BAG5, MAG, DDR2, AC097461.1, LOC124904668, AC010761.2,
MIF, RPL5P28, TRIM59-IFT80, REV3L, DNAJC27-AS1, RN7SL591P, TARS2, PIR, H1-4, RBL2, PHF12, TRAPPC9, EME1, WSB1, LCN2, ENSG00000250362, APEX1, AKIRIN2, SPMIP10, MICU3, DIRC3, FBXL13, ENSG00000232445, ALCAM, LRRC37A3,
FLNA, CEP95, ENSG00000280042, ENSG00000275198, LYSMD1, SLC7A7, GALNT12, SF3B4, IPO5, IFNGR1, AL731537.2, PRKRIP1, APP, DHTKD1, C9orf85, RIN2, MIR4521, SP4, DSCAML1, ENSG00000261202, LTO1, NIPSNAP1, UBE2G1, FASTKD4, CSRNP2,
CFAP70, PDCL, AL603840.1, AL008635.1, AL669970.2, FAM171B, ENSG00000270673, GAPDH, CCDC83, UBN1, AP002478.2, ENSG00000245958, SPHK2, CCBE1, PCDHGB3, IFT80, SRFBP1, AC007250.1, RPL36P1, ZNF672, CRISPLD2, FDX2, SLC29A1, TFG, HSPA6,
TFCP2L1, GM2A, DCUN1D4, SCARNA11, SOD2, TMEM183AP5, ABCC10, ENSG00000276678, NIBAN1, INCA1, SLC60A1, APOBEC3B, SNW1, ARHGEF10, BCL2L1, ENSG00000228590, RXYLT1, SPC25, TBC1D20, LRRC2-AS1, EEFSEC, FBXO47, UBA1, ZNF251, AC097478.2,
KLF2-DT, EWSR1, ENSG00000283528, PART1, MSMP, PCCB, CEP72, PPP1CC, TM7SF2, ENSG00000255734, KIRREL1, C5AR1, RFT1, FAU, SET, ENSG00000272617, CSTF1, AC093512.1, ALG5, AK5, PHYH, ZBTB5, LCOR, BBS7-DT, UBE2D1,
RRP7BP, PNPLA6, SSR1, OASL, C16orf86, RSRC1, PPP1R3C, AIMP2, CD3E, ENSG00000258881, PARP4, RN7SL2, ZSCAN5A, CFAP206, AC012150.1, ENSG00000184012, NUP160, PDYN-AS1, RPL27, EPOR, ECSIT, TOE1, ENSG00000203804, HADHB, POLR1G,
SLU7, MIR425, RYR3, MIR646, ZNF254, OSGIN1, RBM4B, GINS3, TAF13, C6orf52, TRNP1, RNU6-1336P, AC137630.3, ENSG00000235988, TAP2, WDR41, BCDIN3D-AS1, SLC9B2, ENSG00000280363, MIER3, C8orf44, RBM34, ENSG00000260774, ATPAF1, NOPCHAP1,
C1QBP, HINT3, AP001269.4, ENSG00000277694, SDHAP2, ZWINT, ZDHHC8BP, RN7SL749P, ETNK1, ATP10D, SEPTIN10, ENSG00000272525, MINDY1, MSRB1, BNIP2, AC132872.1, GPATCH3, CHERP, ARHGEF26-AS1, LOC101927495, SP110, RNU6-7, H2AZ2-DT, TXLNB, LINC01354,
TRIM7, LAT, ENSG00000213328, COL19A1, NAA16, ARHGEF37, DYSF, ZNF511, ZZZ3, DHRS9, FBXL19, NDUFB2-AS1, ENSG00000280143, PSMA5, PIGG, MFSD12, ENSG00000226200, SLC28A1, CEP41, MAPKAP1, AC055811.3, TTC12, CHML, XPO1, SCD5,
ENSG00000278650, AL592071.1, KDF1, LARP4, ARPC1B, CLCN6, ARRDC2, ZMYM4, ACOX2, ENSG00000198106, ENSG00000228201, LINC00863, TEX28, AC020905.1, EEF2, ADAP2, SCRN3, ENSG00000250938, MRPL32, CD59, ENSG00000258653, ENSG00000234476, MAP2K3, STAMBP, COPZ1,
PIK3CB, TPI1, GFRA3, FUNDC2, PPP1CA, AP000757.2, HIBADH, UTP18, CROCCP2, UBE3A, DNAJA4-DT, ENSG00000215878, ZNF792, FGF23, RFKP6, CATSPER2P1, TNRC6A, WDR20, ENSG00000269749, ENSG00000225401, ZNF621, TRIM8, ARHGEF3, GATA6, LOLI1,
SCMH1, ENSG00000224459, RNA5SP334, ZNF484, ENSG00000281325, PDPR2P, MAPKBP1, PSMD3, ENSG00000270405, KCNQ2, BCL2L13, YLPM1, ACOX1, DHRS12, LRCH4, DBNDD2, CSNK1A1, KDM5B, AC083843.2, GASK1B, MYOCOS, C1RL-AS1, SOWAHB, LINC02746, FLJ46284,
AC008026.3, PIAS1, LARP1BP1, LINC00881, EGR1, GOLGA8A, NEDD4L, ZNF76, AL133346.1, SLCO5A1, ENSG00000268790, ENSG00000253455, FBXO28, AL358472.4, AL020996.1, COA5, AC004803.1, RRS1, SCIN, ACTR5, STX16-NPEPL1, EIF3J, DFFB, FBXO8, AL157392.3,
ENSG00000225506, ENSG00000279962, SNHG19, HSPA4L, MRPL14, BCL6, RMST, AC138932.5, CRTAP, SEPTIN2, ENSG00000244541, EPG5, SAFB2, AC125494.1, RNVU1-1, ZNF564, OPN5, KDM5A, B4GALT7, ENSG00000268230, DNAJC28, BRWD1, S100A4, CIAO2A, AL049840.4,
ZSWIM9, BTG1, ENSG00000170919, MKLN1, AC009570.1, TSHR, CFAP20, LAT2, C9orf163, MAP2K5, TOP1, NAB1, ACAA2, ENSG00000273571, ENSG00000255835, ZMYND10, H1-5, MHENCR, RPS21-DT, PGGHG, ZNF443, LGR4, CXCR4, CFAP36, SRP19,
EIF1AX, CLASP2, ANKRD13B, PCDH1, MYLIP, AP001063.1, GTF3C2-AS2, ENSG00000226859, ANKHD1, CREB3L2, ZNF496, MNAT1, ENSG00000249357, LINC00618, ZNF569, DAG1, PDS5B, ENSG00000270919, HTD2, MAP3K12, MIR6784, WDR83, EXD3, TSR3, SH3GL1,
FOXN2, EIF4G1, UBA52, SLC9B1, ABITRAM, AC096920.1, SEPTIN5, AC005229.4, NUDCD3, ZNF420, XKR7, ZNF181, LDLRAP1, STAMBPL1, MIR4423, RNU6-411P, ZBED5-AS1, CAPS, KLK5, AC091820.2, CCDC181, COMMD8, NOA1, ENSG00000258941, IAH1,
PARP11, NEK5, AL358394.1, HMGB2, ODR4, LINC02610, PPP1R2, ENSG00000234177, SURF2, DLX1, NUDCD1, MTCP1, SNRPC, RAD9A, ENSG00000227036, P4HA3-AS1, ZNF2, ACVR1C, NT5DC3, MYH10, RPL7AP54, LINC02349, LINC03015, BAZ2A, RRP1,
KIAA1958, ST3GAL6, FAM149B1, CDK5, EFHB, SRRM2, ENSG00000224727, LOC107986277, RPL36P12, AC044873.1, RNU7-35P, OXLD1, TAF4, ZNF425, MEGF10, IFT20, THOC6, LAMA1, MYO1D, TBC1D31, GIGYF2, RERGL, AC243571.2, WNT1, ENSG00000267530,
PPIE, CCDC87, ENSG00000249551, NUP35, XPO4, CPLANE2, GTF2H5, ZNF611, ENSG00000258457, MTND3P13, FAM120C, HACD2, LOC93429, SLC12A6, ENSG00000261431, AC013565.3, ZBED4, ADAM24P, GGCX, ARMH1, ENSG00000243479, TRIT1, PDXDC1, PRMT5, SLC12A9,
SPARCL1, ENSG00000244627, ADAMTS19, C6orf120, RNU6-1, LMBRD1, FOXJ3, NCK1-DT, RBPJ, CAST, CEP170, SLC37A1, POLR1A, TIAM1, PLSCR1, ZNF620, GSK3B-DT, EPS15, MIS12, ZNF395, OLFML3, ZZEF1, SMG6, CAVIN1, RFXANK,
AL157904.1, U2AF1L4, COL9A2, PACC1, ENSG00000259132, VIRMA-DT, ENSG00000245904, ENSG00000237453, SNHG12, POP5, AL139142.1, FGF21, ENSG00000252409, ENSG00000205414, SLC2A11, GADD45GIP1, RAP2A, CLTCL1, BLOC1S2, TMPPE, AVL9, RNF216, QKI, RBM8A, ZNF581,
DLX2, RER1, SUGT1P4-STRA6LP-CCDC180, SORBS3, AC090607.5, CWF19L1, VRK3, CLPTM1L, UBXN7, HSPBP1, ENSG00000240667, ZBTB22, SLC30A1, ENSG00000224092, FAAP20, LGALS3, AC016876.3, TIAM2, ENSG00000254061, RGS20, AC108449.3, ALG10B, NBPF1, AC009806.1, KIAA2012,
CHD3, IRAK1BP1, DYNC1LI2, WDR45B, TMEM245, SSH1, SKIC2, PTPN23, FBL, PCNP, POT1, SLC2A4, FRA10AC1, RBMS1, TBC1D22A, LINC01402, CYB561D2, BBS5, CBX1, EMSY, TSPAN4, VLDLR, ASXL2, AP000936.1, ENSG00000281641,
ENSG00000271855, ENSG00000251675, CTSL, ENSG00000264834, MMS19, DBIL5P, C19orf12, ZNG1E, DSC3, UBE2K, VSIG10L, UCHL3, GLO1, MORN1, EFNB2, WASHC4, RPN2, LINC02535, CIRSR, RIC8B, ENSG00000269460, OTUD7A, RUNX1T1, ENSG00000272384, PHIP,
JPT1, ZNF24, AL110504.1, PSMA3-AS1, ST3GAL1, LINC02028, AL157832.2, FBXO21, SRSF6, CENPC, DNAJC14, DDIT4-AS1, S100A12, ZNF414, NEURL2, SERPINB7, ENSG00000180385, ENSG00000223908, ARHGAP1, FAM124A, AC015813.1, RAB11A, EOLA2, SIVA1, IL12B,
MASTL, PCMTD1, AP3B1, ENPP3, TTC14, WDR90, ENSG00000266282, MCOLN2, ENSG00000271443, TRIM27, ENSG00000225938, CHST13, NDUFC1, TBC1D16, AC116025.2, AL391069.3, PTGR2, PRKAG3, MPP3, ENSG00000272734, LARP4B, ENSG00000237753, MESP1, FBXO17, EGLN3,
COX11, PPIA, ENSG00000227014, HCG20, DRC11L, LINC01234, AC069185.1, NDUFC2, AL449266.1, ZNF543, HEY1, GALNT1, NR2E3, TNKS, ANG, MXI1, INPP5E, ZNF433, RAD50, DNAJB1, TECPR2, ENSG00000231770, SUGT1, DNAJA3, GTPBP2,
ESYT3, KLHL17, ZNF398, SNHG8, LPP, ESCO2, PTTG1IP, ENSG00000279347, PPP1R11, OSBPL5, ZNF252P-AS1, LOC105379109, CHCHD5, ENSG00000240006, AC034206.1, EMC7, BPNT1, NDUFA10, AC116312.1, ENSG00000249673, CACNB3, RBM19, ENSG00000264545, OSBPL11, GBF1,
MIR759, ENSG00000141979, NOP14, PXN-AS1, HADHA, LOC107986163, AC009107.1, NAP1L4, ADGRL1, ICE1, STAG1, UBQLN1-AS1, ENSG00000237004, WRN, FIG4, AC134772.1, ENSG00000278144, GRHL3, SVBP, GREB1L-DT, ALDOC, PPIEL, WLS, ARMH2, ENSG00000262660,
PCDH10, CEP20, RFC3, FAR1, FAM167A, NUDT16, EFCAB13, RBMXL1, NBAS, VXN, RNF43, LINC00626, SEL1L2, NUDT16-DT, UBE2C, OLR1, METTL9, DYNC1LI1, KCNN4, DDX18, LASP1, CDR2, SLFN12, INPP5F, AC104506.1,
WEE2-AS1, ENSG00000203321, BCL2, MIR4458HG, PFN1, ENSG00000274491, NME9, NUCB1, HCFC2, SPINDOC, SPEF2, CNIH3, AC025437.3, DIP2C, AOAH, ZNF609, LOC101927702, PRPSAP2, GARRE1, AGR2, NCBP2AS2, PPP3R1, ENSG00000279255, CAMK2N1, CCNI2,
LIPA, UBXN11, BCL10, TMSB4X, ENSG00000226441, ENSG00000232098, AL353743.2, RMC1, AC008735.2, RPL21P85, LRP2, KIF26A, RNU2-4P, PKNOX1, APOL2, SPART-AS1, ABCE1, PJA2, FAM184A, STIM2-AS1, SEC61G, FRRS1, ENSG00000280530, APPL2, ST20-MTHFS,
ENSG00000279584, CYLD, CSNK2A1, LOC105369147, FAM174A-DT, PUM1, GCLC, AL139099.4, ENSG00000258887, CKS1B, ENSG00000213160, VAPA, NHSL1, RNF149, RAD51, NAA60, SDAD1, ADAMTS1, EEF1AKMT3, ATP5MJ, AC025465.3, ENSG00000260479, ENSG00000233806, HMG20A, CASTOR3P,
SFT2D1, GLYATL1, KLRD1, MCAM, CHMP2B, NAP1L1, UBE2Q2P6, ELF2, TMEM41A, ADAMTS7, LOXL3, SLIRP-OT1, LRATD2, CTNNA1-AS1, RPL18AP11, ATXN8OS, HAND2-AS1, DAW1, TRBJ2-3, LYPLAL1, PRDX1, ENSG00000271991, DPP8, USP47, AC017083.1,
DDIAS, ESRRA, VWF, MRPL40, BCL2L11, CFAP210, MRPL33, SCAF11, PARD6G-AS1, ENSG00000247199, RPL37AP9, ATP2A1-AS1, ENSG00000268400, MAPK6, AC002310.2, NIN, PALM, CDK5P1, ENSG00000279708, ENSG00000197182, GPAT4, TRAF4, TCAF1, TSEN54, AC103952.1,
HAVCR2, MYCBP2-AS1, CEP15, H2BC5, OR7C2, SUN1, ENSG00000257126, ORC2, MED28, CACNA1D, CPSF1, ASPHD1, ATG12, STXBP4, ZNF396, ENSG00000254791, HSPA9, AC007638.1, ENSG00000233008, FLNC, POLA2, RAB5A, ANKRD18B, FIZ1, ENSG00000279348,
PAN2, PRKCD, LINC01460, LCMT1, CSKMT, SDC4, AC130343.2, PI4KB, SORT1, CAV2, COPG1, SLC4A5, TTC33, DDX39B, ENSG00000154874, MIR191, PGAM1, UIMC1, HBS1L, POLR2J4, AC027801.1, SRRT, MESTIT1, WDR74, FRMPD2,
NFRKB, SIDT2, ENSG00000171570, ESF1, IRAG1-AS1, LINC01409, ENSG00000228525, SH3GLB1, FNDC7, FHL2, GATD1, ENSG00000279592, SIPA1L2, MID1IP1, SNX15, PPP5C, REV1, FGF9, FTCDNL1, GALK1, AC027307.1, RPL34, ENSG00000248635, UXT-AS1, RCOR1,
PGBD2, FERMT3, RAB4A, LINC01968, MGAT2, FREM2, PON2, AC104187.1, IFIT3, WFDC2, ARHGAP17, ENSG00000270861, TXNDC11, AC003084.1, AC009511.2, WRAP53, AC011595.2, UGGT2, OXSM, ZNF408, ENSG00000212555, TAF15, PCAT19, ENSG00000231369, ARHGEF26,
ACTN4, CR2, RBM47, BBC3, ENSG00000241690, LIG1, SMG1, SLC25A4, SIPA1L3, OR2F2, WEE1, ZIC2, GPCPD1, ZFAND2A, CDCA5, CFL2, SAXO1, SIAH2, FOXA3, AKAP2, ENSG00000260608, TCEAL4, AL023881.1, AKAP11, PLEKHG5,
TLX2, ENSG00000261832, MRPL13, GUK1, PTCD1, CBX3, ZNF426-DT, ENSG00000223734, GBA1LP, LRRC37B, GTF2B, OBSL1, ZCCHC7, ENSG00000223725, LXN, AC068205.2, HNRNPD, ALDOA, NPLOC4, LRRC20, GPBP1L1, ANKRD12, RNVU1-21, SMIM26, ENSG00000181135,
C15orf40, SH3RF2, WDR24, MIR762, SSH2, SNORD26, TASP1, ARID1A, KNSTRN, SYT7, N4BP2L2, MPHOSPH8, ENSG00000259581, CENPT, TVP23B, C11orf71, MATCAP2, NFASC, FAM78B, LINC01011, LRRC49, CACTIN, CDH12, PDLIM7, NUP93,
APOH, USP19, MLF1, TRBJ2-4, DHX29, LINC01637, ITGA7, GRIA1, MADD, HCG18, E2F1, MIR3939, SLC35B1, NAIF1, GLMP, POP7, HDAC8, WNT10A, PAQR5, LPIN3, CAPN8, MIR933, TLCD3B, VGLL1, MYOM2,
COX18, NCKAP5L, CNNM2, FERMT2, ZMIZ1-AS1, PCSK5, BANF1, HEATR5B, RNU6-418P, CDC27, ENSG00000259416, FAM133A, WARS1, PRR13, ENSG00000258017, DHX36, GABARAPL2, RBCK1, SBK2, EIF4E3, OR51E2, ITGA11, DVL1, KCNH3, PEX7,
ENSG00000174840, ENSG00000254732, PDZPH1P, CDC34, ENSG00000235021, ENSG00000253330, ENSG00000230021, AC104777.1, ENSG00000243995, ENSG00000283151, RNASEK, TSPYL1, GRIN1, PFKFB3-AS1, C6orf89, TFEB, MGST3, ENSG00000204933, HOXA7, TGIF1, ANKZF1, LOC124903031, KIAA0825, RPL32, ZNF286A,
SQLE-DT, MSRA, TRMT10A, LOC124900439, C8orf76, AC011815.1, PYROXD2, MRAS, ZNF470, BANCR, CCNL1, NDUFA5, TUFT1, HABP2, SETDB2, ISL1, LRMDA, TIMM23B, ACOT13, MYG1, PRPF6, GORASP1, DPY19L2P3, RNF39, ENAH,
ISLR2, EIF3I, HPCAL1, ARF1, ZNF473, CSGALNACT1, NRROS, C5orf47, ENSG00000269533, NPRL2, SIK2, ARL5B, ULBP3, RPL27A, AC245041.2, CSAD, UBL5P4, MPP4, CSGALNACT1-AS1, NIPAL2, AADAT, AL137009.1, CDIP1, IER5, FURIN,
MCM4, COQ9, ETF1, RPS6P9, POR, LY6K, MIR4715, TGOLN2, SFTA1P, ENSG00000258711, MIR548H1, MRPL51, TBCC, PYGO1, DHCR7, MIR100HG, SRP68, SNHG20, RF02164, TRMT61A, FDXACB1, ENSG00000273009, RMDN2, LIMA1, TATDN1,
MSX2, AL080276.2, MIR3180-5, HEATR1, LIAS, CACNA2D4, MRPL9, TMEM14C, MIR3142HG, SLC35A1, EP400P1, ENSG00000167807, NME2, LRP12, BMP1, GUF1, TSKU, ENSG00000120341, RNU6-1191P, AC127521.1, RCN2, SRPK2, PSENEN, JPH2, ENSG00000238279,
CUL5, CLCN4, DUSP3, OIP5, ENSG00000279257, ENSG00000226472, LOC102467226, HOXA-AS3, PKMYT1, TDRD6, SLC60A2, GATAD2B, TAF12, EPB41L4A, ENSG00000282840, CUL2, MTMR14, FILIP1, FHAD1, CDK15, SVIL, PRKDC, ENSG00000254198, AKAP1, RFC2,
ERICH6, MIR1538, AC008687.3, MAP2, AC099542.1, SHMT2, TRUB1, HARS2, EIF4E, ENSG00000281620, RWDD4, TM9SF2, RHOXF1-AS1, CHMP5, ENSG00000064489, RBFOX2, KYAT3, LNPK, SSPN, ENSG00000259054, LTV1, PLEKHA1, GHRLOS, PLRG1, ENSG00000273155,
POLR3F, SEMA3B, ABCA15P, HLA-DMA, RTN4IP1, ZNF746, KCTD15, CDIPTOSP, NOL4L, DDAH2, AC006449.2, RPL18A, UBE2R2, STRAP, H4C8, MRPS2, AC015563.2, KIF3A, AC064805.1, FABP5P3, RPL41, MIR3663, GNPDA2, NTMT1, ISM2,
TMEM106B, CHST15, CNDP2, FPR3, SEPTIN8, MAPKAPK5-AS1, RDH11, NANP, FAM86DP, TEAD2, BRSK1, AC087620.1, PYURF, AC078846.1, NEURL4, MAP3K4-AS1, NRDC, TRPC7, AOX2P, ATG10, PLPP1, CCDC74A, ERCC6, SLC8A3, ENSG00000251161,
HSPB6, CCNO-DT, ENSG00000254842, SNRPB, LINC03235, DCP2, NUCKS1, NFKB1, TPMT, ENSG00000158747, GLIS3, AKAP19, ENSG00000188765, PCDH19, MIR17HG, MMP10, SNAP25-AS1, LOC100289230, GOLGA4-AS1, MCUB, TWIST2, MT-TF, MICAL3, BIRC5, ENSG00000279004,
ZNF84-DT, INIP, DNM1, NT5C3B, MIR8078, TARS1, ACAP2, ANKRD23, CFAP74, LMX1B-DT, ENSG00000265451, CNBD2, PRR12, LPP-AS2, CCL2, NKX2-5, CYBRD1, AL135905.1, TEDC2, ZNF35, AC000067.1, NACA, ENSG00000257839, TM9SF3, SPRING1,
GRHL2, LY6G6D, FARP2, GCSAM, PIGX, KREMEN2, RMP64, ENSG00000237980, ANXA2, AL160291.1, EXO1, SQOR, PIK3AP1, POPDC1, PAMR1, HDDC3, ENSG00000273536, CGRRF1, METTL2A, CRY1, UBE2F, LINC01140, YPEL3, RBM14, UTP4,
CRPPA-AS1, COMMD10, OTUB1, DDB2, SMIM20, FOXP1, MCMBP, ASB12, TCOF1, POLR1B, KIFC2, INTS8, RND3, ARFGAP3, KNTC1, RAD51-AS1, AC010768.4, C1orf53, ENSG00000228225, ZNF217, LSM3, ENSG00000267375, RBM45, CEMIP2, KIF27,
TOPORS, LRRC8C, SLC12A1, ENSG00000225914, ENSG00000255977, TNFRSF19, PPM1A, CISH, ZFHX2, MDH1, AL392089.1, AC130710.1, C8orf82, FAM221B, LRPPRC, TRAF3IP3, TSC22D1, GOSR1, TLL1, LINC01144, ENSG00000258253, ABCC3, NTPCR, DYNC2H1, ENSG00000279865,
ATP1B3, CKAP2-DT, SCOC, KIF2A, TMEM132E-DT, EXOC7, THUMPD3, AC010271.2, TXNDC5, AKAP10, SCNN1D, TRAJ31, CSF1, LINC02482, MTSS2, CCDC28A-AS1, COQ7-DT, KLF5, NAA20, BMPR2, CXCL14, ABLIM3, ENSG00000255568, VAT1L, PLCD3,
ENSG00000278621, AC069148.1, LOC101927687, STAT2, CUEDC1, WDFY2, WDR55, SLC6A1-AS1, PXT1, AL161640.1, DMRT1, TMEM131L, B4GALNT1, INTS11, DHRS7, ST7-AS1, MAML1, TAF1B, CCDC40, S100A13, WDR13, C5orf63, VCPKMT, MFN2, ZMYND8,
ZNF736, ENSG00000254678, SUGP1, RNF144B, SEC23B, TTL, EIF4H, ITFG1, FAM66B, CAAP1, AGBL3, ENSG00000237249, AC111170.1, ENSG00000259023, C19orf47, MIR22HG, TINAGL1, SHF, NALCN, AL355075.4, BBS1, EVA1CP5, SLC25A25, RNU4-60P, MRPL57P3,
MZT2B, RN7SL35P, VAV1, RNA5SP442, SMU1, S100PBP, ENSG00000279752, ENSG00000230337, AC008572.1, RASL11B, BORCS5, ENSG00000258077, ST6GALNAC3, MED29, ENSG00000258446, AC034102.6, KLRG1, ENSG00000249740, EMC2, ARMC6, ENSG00000279114, ZSCAN5A-AS1, AC133552.5, DCP1B, SAC3D1,
LOC124902723, RAB17-DT, KDM7A, TMEM87A, TYW3, NEGR1, UBE2E3, ENSG00000198948, CAMTA1, NR2F2, ENSG00000280308, CLIC1, AL645941.1, ARHGEF4, GMNN, CYRIB, KLRK1, Telomerase-vert, IFFO1, TNFRSF21, PRRT2, ADORA1, IPO9-AS1, LINC02453, LMAN2L,
MRPS26, ISYNA1, SAMD4A, THEM4, HNRNPC, SGCE, ENSG00000176933, COPE, TBC1D32, DTWD2, PRRT3, BUB1B, ENSG00000225561, PSMC3, CCT6B, AL596442.2, CACNA1C-IT2, KLHDC4, PLXNB1, AC004771.3, AC108025.1, AL391834.2, ENSG00000253196, CPLANE1, AL359551.1,
MED23, TK2, NEK9, GLRX5, LONP1, NADK2, LDLR, ENSG00000228293, TRIB2, AL354919.1, EPHX3, LRP4, TRIM32, SPSB3, FYRD1, PPFIA1, DNPEP-AS1, ALS2, ARSK, AC072062.1, SATB2, CAV1, ARSJ, AKAP8P1, ENSG00000260572,
AKAP6, GYG1, EPS8L2, PLEKHH1, HLTF, ENSG00000260404, MOB3A, CHST2, ELOVL7, TCF19, ZNF718, NAPG, NRG4, NTN3, JPX, NFE2, NRG2, ATF1, CRK, NDUFA12, ADAMTS3, ATM, SRCAP-AS1, GPR39, NELFCD,
ENSG00000273217, ILK, CYBC1, RALA, SYT11, SHFL, LYPLA2, PLEKHO2, SLC5A6, CNGA1, USP25, SLC25A26, IGSF9B, KLF13, ENSG00000249312, AL162311.3, NCLN, MKNK2, ACP2, SNX25P1, AL445307.1, RN7SKP192, ENSG00000260057, ECE2, H3C12,
ALKBH6, TMEM74, RNF138P2, BRI3, DMD, ENSG00000248993, PES1, NFE2L1, BICRA, NCBP1, ARHGEF25, CYFIP2, MCM9, SON, CDC20B, TRBJ2-6, RPL9P14, RNU6-1300P, RN7SL471P, SMG1P1, TAT-AS1, TEAD3, PKMP3, MSL3, APOE,
ZFPM2, ABHD2, HDLBP, ENSG00000256155, ATG4A, AL592146.1, UBR2, MYPOP, ENSG00000258655, HIP1, CRAT, RNU6-364P, ENSG00000226664, WFS1, VASP, RN7SL174P, ADGRL2, PARP12, SYNE1-AS1, EIF3H, RHOT1P1, C1orf105, AREG, SORL1, MPG,
FANCD2, C1R, ZNF669, IL5RA, ENSG00000279075, STOML3, ENSG00000225879, MT-CYB, AC009522.1, MOV10, RN7SL176P, ZNF407-AS1, HEXIM1, EGF, PSMC1, IWS1, PER3, RNVU1-31, CDK11B, SENP6, ANKRD54, PGM5P3-AS1, RXFP1, MIR4449, DIP2A,
ORC3, NADSYN1, ENSG00000260475, MDFIC, RNF175, SNORA24B, FGFR1, GNB1-DT, AC064801.1, PRDM10, ENSG00000262000, LETM2, HYCC1, MFAP5, AC124276.1, ODAD1, LINC00540, STAG1-DT, DHRS4-AS1, AQP1, IKBKG, GFOD1, F5, ANKRD13D, DCLRE1B,
SYP, SLC66A2, SPOPL, ENSG00000278237, AC092171.4, ENSG00000260101, UBE2H, SEMA5B, TEX10, CRACD, GPR199P, C1orf174, RANBP2, COG8, ENSG00000253702, PANK2, ENSG00000245281, MYO15B, ZNF212, AC079949.2, PACRGL, TMEM258, LOC101927993, CST6, HAUS1
